Organism: Danio rerio
Source: Gene Ontology annotations
Aspect: molecular function
Evidence codes: IEA electronic annotation

Genes annotated directly (1):
- shpk: enables, IEA

GO term: sedoheptulokinase activity
Catalysis of the reaction: ATP + sedoheptulose = ADP + 2 H+ + sedoheptulose 7-phosphate.
Identifier: GO:0050277
Parent terms: is a kinase activity; is a phosphotransferase activity, alcohol group as acceptor
